Gene set: Stem Cell Embryo Human
Species: Homo sapiens
Database: Enrichr library CellMarker 2024
Set type: marker genes of a cell type
Resource: http://bio-bigdata.hrbmu.edu.cn/CellMarker/

Genes (13):
- GNL3 (G protein nucleolar 3)
- PAX6 (paired box 6)
- CD34 (CD34 molecule)
- PROM1 (prominin 1)
- FUT4 (fucosyltransferase 4)
- REXO1 (RNA exonuclease 1 homolog)
- POU5F1 (POU class 5 homeobox 1)
- SOX2 (SRY-box transcription factor 2)
- NANOG (Nanog homeobox)
- KIT (KIT proto-oncogene, receptor tyrosine kinase)
- THY1 (Thy-1 cell surface antigen)
- PODXL (podocalyxin like)
- L1TD1 (LINE1 type transposase domain containing 1)
